Chromosome W
Gallus gallus, miEAA, miRBase Chromosomes precursor

microRNAs (3):
- gga-mir-122-2
- gga-mir-122b-1
- gga-mir-7b
